Organism: Homo sapiens
Source: Harmonizome dataset WikiPathways Pathways 2014
Set type: pathway

Genes (16):
GLI3, SHH, SIN3A, SMO, BMAL1, GLI2, PTCH1, DHH, IHH, SUFU, GRK2, SAP18, PTCH2, STK36, KIF7, GLI1

Gene set: Hedgehog Signaling Pathway(Homo sapiens)
Link: http://www.wikipathways.org/instance/WP47_r78542
